Organism: Mus musculus
Source: miEAA, NPInter mature

microRNAs (21):
- mmu-miR-1943-5p
- mmu-miR-466k
- mmu-miR-299a-3p
- mmu-miR-425-3p
- mmu-miR-881-3p
- mmu-miR-489-3p
- mmu-miR-669d-5p
- mmu-miR-491-5p
- mmu-miR-882
- mmu-miR-878-3p
- mmu-miR-705
- mmu-miR-466d-3p
- mmu-miR-1968-5p
- mmu-miR-3072-3p
- mmu-miR-200a-3p
- mmu-miR-423-3p
- mmu-miR-3473a
- mmu-miR-185-5p
- mmu-miR-184-3p
- mmu-miR-141-3p
- mmu-miR-466f-3p

microRNA set: Lrrc8a
